Organism: Homo sapiens
Source: Harmonizome dataset Pathway Commons Protein-Protein Interactions
Set type: interacting protein
Association: protein-protein associations from low-throughput or high-throughput protein-protein interaction data
Measurement: association by data aggregation

Genes (76):
ABCC3 ABHD16A ACER3 ACO2 ACTG1 ACTG2 AGR2 AIFM1 ALDOA ANXA2 ANXA6 APRT ARAF ASS1 CAB39L CAPN5 CKAP4 CKB CLIC1 COPA CTSB CUTA DDX47 DES EEF1G
EEF2 EIF2A ELP6 EXOC3 FBXO32 FCGBP FLNB FLNC GABARAP GSTP1 IGKC IL20RA LGALS4 MAP2K6 MLH1 MUC2 MYL6 NCF4 NDFIP2 NDRG1 NDUFS8 NONO NT5C3B PARP12 PARVA
PLPP2 PMS2 PTGDS PTP4A2 PTPRH RAD23B RAPGEFL1 RPS16 RPS2 RPS5 RRBP1 SEC61A1 SELENBP1 SERPINF1 SLC25A23 SPTAN1 SQSTM1 STAP2 TAGLN TMSB4X TPRG1L TRIM23 TXN2 VAMP8 VPS51
ZER1

Set: HSD17B3
hydroxysteroid (17-beta) dehydrogenase 3. This isoform of 17 beta-hydroxysteroid dehydrogenase is expressed predominantly in the testis and catalyzes the conversion of androstenedione to testosterone. It preferentially uses NADP as cofactor. Deficiency can result in male pseudohermaphroditism with gynecomastia. [provided by RefSeq, Jul 2008] (NCBI Entrez Gene Database, 3293)
Link: http://www.ncbi.nlm.nih.gov/gene/3293
